GO term: Swr1 complex
Species: Danio rerio
Database: Gene Ontology annotations
Description: A multisubunit protein complex that is involved in chromatin remodeling. It is required for the incorporation of the histone variant H2AZ into chromatin. In S. cerevisiae, the complex contains Swr1p, a Swi2/Snf2-related ATPase, and 12 additional subunits.
Identifier: GO:0000812
Synonyms: SWR-C
Parent terms: is a histone deacetylase complex; is a INO80-type complex; part of nuclear chromosome
Aspect: cellular component
Evidence codes: IBA biological aspect of ancestor; ISS sequence or structural similarity

Genes annotated directly (3):
- anp32e (acidic nuclear phosphoprotein 32 family member E): part of, ISS
- ruvbl1 (RuvB-like AAA ATPase 1): part of, ISS; IBA
- ruvbl2 (RuvB-like AAA ATPase 2): part of, ISS; IBA

Genes annotated directly: part of, IBA (5):
- cfdp1 (chromatin remodeling protein CFDP1)
- ep400 (E1A binding protein p400)
- srcap (Snf2-related CREBBP activator protein)
- vps72a (vacuolar protein sorting 72 homolog a)
- vps72b (vacuolar protein sorting 72 homolog b)
